primary pigmented nodular adrenocortical disease 3
Homo sapiens, Rat Genome Database disease ontology annotations

A primary pigmented nodular adrenocortical disease that has material basis in heterozygous mutation in the PDE8B gene on chromosome 5q13.3.

Identifier: DOID:0070548
Synonyms: adrenal Cushing syndrome, due to PPNAD3; PPNAD3
Parent terms: is a primary pigmented nodular adrenocortical disease
Evidence codes: IAGP association of genotype and phenotype

Genes annotated directly (1):
- PDE8B (phosphodiesterase 8B): IAGP from ClinVar; IAGP from OMIM; IAGP from ClinVar PMID:24033266; 2 more
